# regulation of synapse maturation

Organism: Homo sapiens
Source: Harmonizome dataset GO Biological Process Annotations 2015
Set type: biological process

Any process that modulates the extent of synapse maturation, the process that organizes a synapse so that it attains its fully functional state. (Gene Ontology, GO_0090128)

Genes (12):
CAMK2B NEUROD2 NRXN1 DISC1 NRXN3 ANAPC2 DAB2IP NEURL1 CDC20 ADGRL1 ARHGEF15 RELN

Link: http://amigo.geneontology.org/amigo/term/GO:0090128
